Organism: Mus musculus (genes given as human orthologs)
Source: ChEA3, ENCODE ChIP-seq library
Content: genes bound by the factor in one ENCODE ChIP-seq experiment

Putative targets (1682):
A3GALT2, AACS, ABCA3, ABCB4, ABCB6, ABCC4, ABCC5, ABCF3, ABCG4, ABHD15, ABHD16A, ABHD2, ABHD4, ABHD8, ABI1, ABL1, ABRAXAS2, ACHE, ACIN1, ACKR1, ACO2, ACOX1, ACP1, ACP5, ACSL4,
ACSS1, ACTL6A, ACTN3, ACTR1A, ACTRT3, ACYP1, ADAT3, ADCY6, ADCY7, ADD1, ADM2, ADPGK, ADRB2, AFF1, AFTPH, AGAP3, AGBL5, AGFG2, AGPAT4, AHCTF1, AHSA1, AIF1L, AIMP2, AK8, AKAP7,
AKAP8, AKT1, AKT1S1, AKT2, ALAD, ALAS2, ALDH3A2, ALDH9A1, ALDOA, ALG11, ALG2, ALPK3, AMD1, AMD1P2, AMDHD2, AMFR, AMMECR1L, ANAPC15, ANG, ANKFY1, ANKMY2, ANKRA2, ANKRD13A, ANKRD39, ANKRD46,
ANKRD61, ANKS3, ANLN, ANP32B, AP1M1, AP2A1, AP2A2, AP3D1, AP4M1, AP5S1, APBB1IP, APC, APEH, APIP, APLP2, AQP3, AQP8, ARF5, ARFIP1, ARHGAP21, ARHGDIG, ARHGEF40, ARIH1, ARL4A, ARL6IP1,
ARPC1A, ARPC4, ARSA, ART4, ARTN, ARV1, ASAP1, ASB1, ASB6, ASF1A, ASF1B, ASL, ASXL1, ASXL2, ATF1, ATF4, ATF5, ATF6, ATF7IP, ATG2A, ATG4D, ATL2, ATMIN, ATOX1, ATP1A1,
ATP2B4, ATP5F1C, ATP5IF1, ATP5MF, ATP5MG, ATP5PD, ATP5PO, ATP6V0A1, ATP6V1F, ATP7B, ATP8A1, ATPAF2, ATXN7L1, AUP1, AXIN1, AZIN1, B3GNT2, B3GNT3, B4GALT3, B9D2, BACH1, BAG2, BAZ1A, BAZ1B, BCCIP,
BCKDHA, BCL2L13, BCL6B, BCLAF1, BID, BIN3, BIRC3, BLM, BLOC1S4, BLOC1S5, BLVRB, BORCS5, BRD7, BRIP1, BRMS1, BRMS1L, BSDC1, BSG, BTAF1, BTBD1, BTBD9, BTG2, BTN1A1, BTNL10P, BTRC,
BUD23, BZW2, C1GALT1, C8G, CAB39, CABIN1, CABLES2, CABP2, CACTIN, CALM2, CAMSAP1, CAMSAP2, CANX, CAPN1, CAPZA1, CARF, CASP2, CASP9, CAT, CBX5, CBY1, CCDC117, CCDC24, CCDC74A, CCDC85C,
CCNA2, CCND3, CCNE1, CCNG2, CCNK, CCNT1, CCR8, CCRL2, CCT2, CCT7, CD274, CD46, CD55, CDADC1, CDAN1, CDC25B, CDC27, CDC37L1, CDC42EP2, CDC42EP4, CDC6, CDCA2, CDCA3, CDCA7, CDH24,
CDIPT, CDK17, CDK19, CDK5RAP3, CDK8, CDKN1B, CDR2, CDT1, CELA1, CENPO, CENPU, CEP164, CEP350, CEP57, CEP70, CEP76, CEP89, CERCAM, CFAP210, CFLAR, CHAC2, CHCHD2, CHCHD3, CHCHD7, CHEK2,
CHKB, CHORDC1, CHP1, CHST11, CHURC1, CIAO2A, CIAO2B, CISH, CIT, CIZ1, CKAP2L, CKS2, CLDN15, CLN8, CLSPN, CLTC, CMAS, CMTR1, CNBD2, CNEP1R1, CNIH4, CNOT3, CNOT4, CNPY2, CNPY3,
CNTD1, COA3, COG1, COMT, COMTD1, COPS2, COPS4, COPS9, COQ10B, COX11, COX15, COX16, COX20, COX5B, COX6A1, COX7A1, CPOX, CPSF7, CPTP, CRAT, CRB3, CRCP, CREG1, CRIP2, CRK,
CRLF3, CRYZL1, CS, CSK, CTBP1, CTCF, CTDNEP1, CTNNA3, CTPS1, CTR9, CTSB, CTSE, CUEDC2, CUL3, CUTC, CWC22, CXXC1, CYB5B, CYB5R3, DAAM1, DAD1, DAPK2, DAPK3, DAPP1, DAZAP1,
DCAF11, DCAF12, DCAF8, DCK, DCTN2, DCTN5, DCTN6, DCTPP1, DDB1, DDB2, DDI2, DDIT3, DDOST, DDT, DDX19A, DDX23, DDX24, DDX39A, DDX39B, DDX41, DDX46, DDX54, DDX56, DEGS1, DEK,
DENND2C, DENND4A, DENND6B, DEPDC1B, DERL1, DESI1, DGKH, DHDH, DHRS1, DIMT1, DKKL1, DMAP1, DMXL1, DNAAF10, DNAAF19, DNAJA1, DNAJA3, DNAJA4, DNAJB11, DNAJB2, DNAJB3P, DNAJB6, DNAJC16, DNAJC19, DNAJC2,
DNAJC30, DNAJC8, DNM1L, DNM2, DNPEP, DOHH, DOK4, DONSON, DPF2, DPP8, DRC10, DROSHA, DSN1, DSTN, DTL, DTNB, DTNBP1, DTWD2, DTX3, DTYMK, DUS3L, DUSP18, DUSP7, DYM, DYNC1I2,
E2F1, E2F4, E4F1, EAF1, ECSIT, EDEM3, EEA1, EEF1D, EEF2, EEIG1, EFHD2, EFTUD2, EHBP1L1, EID3, EIF1, EIF1B, EIF2AK1, EIF3A, EIF3B, EIF3C, EIF3D, EIF3I, EIF4EBP2, EIF4G1, EIF5B,
EIPR1, ELF1, ELL2, ELOA, ELOVL1, ELP5, EMC9, ENKUR, ENO1, EPG5, EPN1, EPOR, EPX, ERGIC2, ERLN, ERMAP, ERMP1, ERN1, ERO1A, ETFB, ETFDH, ETNK1, EVA1C, EVI5, EWSR1,
EXD1, EXOSC2, EXOSC5, EZR, F2R, FADS3, FAHD1, FAM117B, FAM169A, FAM20B, FAM216A, FAM227A, FAM229B, FAM3A, FAM53A, FAM76B, FAM78A, FANCA, FANCE, FANCI, FAR1, FARSB, FASTK, FBL, FBXL9P,
FBXO11, FBXO3, FBXO42, FBXO5, FBXW11, FBXW4, FBXW5, FECH, FEM1B, FEN1, FERMT3, FHDC1, FIZ1, FN3K, FOXO4, FPGS, FRRS1, FRS2, FRYL, FTO, FUCA2, FXN, FXR1, GABARAP, GADD45A,
GADD45G, GALK2, GALNT1, GALNT2, GAMT, GAN, GATA1, GBF1, GCC1, GCDH, GCLC, GCLM, GDE1, GDPD1, GET4, GFAP, GFI1B, GFPT1, GGA1, GGNBP2, GGTA1P, GID4, GID8, GIN1, GINS2,
GINS4, GIT2, GLA, GLIPR2, GLO1, GLRX5, GMPPB, GMPS, GNA11, GNA15, GNAS-AS1, GNB1, GOLGA4, GOLGA5, GOLPH3L, GORASP2, GOT1, GP1BA, GP9, GPN3, GPR108, GPR146, GPR150, GPR155, GPS2,
GPX1, GPX4, GRAP2, GRIN2D, GRINA, GRK5, GRK6, GRSF1, GRTP1, GSE1, GSK3A, GTF2A2, GTF2E2, GTF2H5, GTPBP1, GTPBP2, GUCD1, GYPA, GYPC, H1-1, H1-3, H1-4, H1-5, H2AC11, H2AC12,
H2AC13, H2AC15, H2AC25, H2AC6, H2AC7, H2AC8, H2AX, H2BC11, H2BC12, H2BC13, H2BC15, H2BC27P, H2BC3, H2BC4, H2BC6, H2BC7, H2BC8, H3-3A, H3C1, H3C10, H3C3, H3C4, H3C6, H3C8, H4C1,
H4C12, H4C14, H4C16, H4C2, H4C3, H4C6, H4C9, HACL2, HAGH, HASPIN, HBP1, HDAC7, HEBP1, HECA, HECTD1, HECTD3, HELQ, HEMGN, HERC1, HERPUD1, HES7, HIF1AN, HINT1, HINT3, HIPK2,
HIPK3, HLTF, HMBOX1, HMBS, HMG20B, HMGXB4, HNRNPA1, HNRNPC, HNRNPH1, HNRNPH2, HNRNPH3, HNRNPL, HNRNPLL, HNRNPR, HNRNPUL2, HPRT1, HSCB, HSPA4L, HSPD1, HSPE1, HTRA2, HYAL2, HYCC2, HYOU1, HYPK,
IBA57, IBTK, ICAM4, ICAM5, ICMT, ID1, IER5, IFNAR2, IFNGR2, IFRD2, IFT20, IFT46, IFT57, IGFN1, IKBKG, IKZF1, IL18BP, ILK, IMMT, INAFM1, INCENP, ING1, ING5, INKA1, INKA2,
INO80C, INPP5K, INSIG1, INTS11, INTS2, INTS6L, INTS7, INTS9, IPO7, IRAK4, IRF2, IRF4, IRF9, ISCA1, ISCA2, ISG15, ISG20, ITGA2B, ITGA4, ITPA, ITSN1, IVNS1ABP, JAK2, JARID2, JMY,
JOSD1, JOSD2, KARS1, KAT7, KBTBD2, KCMF1, KCNK5, KCNN4, KCTD14, KCTD2, KCTD7, KCTD9, KDM2B, KDM5C, KEL, KHK, KHSRP, KIF15, KIF18B, KIF23, KIF2C, KIN, KLF1, KLF10, KLF11,
KLHDC2, KLHDC3, KLHL24, KLHL7, KMT2E, KMT5C, KNTC1, KPTN, KRTAP5-1, LBR, LCMT1, LDB3, LDLRAP1, LENG1, LEPROT, LIG1, LIN54, LIPH, LLGL1, LMAN1, LMBR1, LMO2, LONP2, LPCAT3, LPIN1,
LPIN2, LPXN, LRCH4, LRP10, LRPAP1, LRRC39, LRRC8B, LRRFIP2, LRWD1, LSM4, LSM7, LUZP1, LYL1, LYSET, LYSMD3, MAF1, MAFK, MALAT1, MAN1B1, MAOA, MAP1LC3B, MAP1S, MAP2K2, MAP2K7, MAPK3,
MAPK6, MAPK8IP2, MAPKAPK5, MAT2B, MATR3, MAVS, MBD1, MCAT, MCCC2, MCM3AP, MCM7, MCPH1, MCRS1, MCUR1, MDC1, MDH2, MEA1, MED13L, MED17, MED19, MED26, MED27, MED29, MED7, MEF2D,
METAP2, METTL3, METTL6, MFF, MFSD2B, MGAT2, MGAT4B, MICALL2, MICU1, MIF4GD, MIMS2, MINDY1, MINPP1, MIR144, MIR15B, MIR26B, MIR451A, MKLN1, MMAB, MOAP1, MOB2, MOCS1, MOK, MON1B, MORN1,
MOSPD1, MPHOSPH6, MPHOSPH8, MPND, MPP1, MPP2, MPPE1, MPZ, MRI1, MRPL11, MRPL15, MRPL18, MRPL34, MRPL43, MRPL44, MRPS12, MRPS14, MRPS17, MRPS18C, MRPS25, MRPS27, MRPS28, MRRF, MRTFB, MST1,
MTCH1, MTERF3, MTF1, MTFR1, MTFR1L, MTHFD2, MTHFSD, MTO1, MUS81, MVB12B, MVK, MYBL2, MYH10, MYL4, MYLIP, MYNN, MYO9A, MYOT, N4BP2L1, NADK2, NAGA, NANP, NAPA, NAPRT, NCBP2,
NCKAP1, NCKIPSD, NCOA7, NDRG3, NDST2, NDUFA13, NDUFA6, NDUFA9, NDUFB10, NDUFB3, NDUFB4, NDUFB9, NDUFS2, NDUFS5, NEAT1, NEDD4, NEK7, NEK8, NFATC2IP, NFE2L2, NFKBIB, NHLRC4, NHP2, NICN1, NINJ1,
NINL, NIPA1, NISCH, NKAPL, NLK, NMT1, NOC3L, NOCT, NOLC1, NONO, NOP10, NOP53, NOP9, NPC1, NPC2, NPRL3, NPTN, NR1D1, NRAP, NRIP3, NRROS, NSMAF, NSMCE1, NT5C3A, NTN3,
NUCB1, NUDCD3, NUDT18, NUDT19, NUDT21, NUDT9, NUP35, NUP62, NUP85, NUP88, NUTF2, NXPE2, NXPE3, NXPE4, NXT1, OAF, OAZ2, ODAD4, OGFOD1, OGFOD2, OGT, OPTN, ORMDL3, OSBP, OSCP1,
OSTC, OTUD5, PABIR1, PABPC1, PADI4, PAF1, PAK6, PALB2, PANK2, PANK4, PAQR3, PAQR6, PARL, PARN, PARP1, PARP16, PARVB, PBX4, PCBP1, PCBP2, PCGF1, PCMT1, PCYT2, PDCD4, PDE6A,
PDE6D, PDHB, PDHX, PDIA2, PDP2, PDSS1, PEF1, PELO, PFKL, PGK1, PGLS, PGS1, PHACTR2, PHETA2, PHF19, PHF5A, PHOSPHO2, PHYKPL, PI4K2A, PI4K2B, PICALM, PIGQ, PIK3CB, PIK3R1, PIK3R2,
PINLYP, PIP4K2C, PIP5K1A, PIP5K1B, PIRT, PITHD1, PITPNA, PITPNC1, PITRM1, PKD1L3, PKD2L2, PKHD1L1, PKIG, PKLR, PKN2, PKNOX1, PLA2G15, PLAG1, PLAGL2, PLCB3, PLEKHA4, PLEKHG2, PLEKHG5, PLEKHJ1, PLEKHM1,
PLIN3, PLPP5, PLXNC1, PMF1, PML, PMS2, PNMA1, PNN, PNO1, PNPO, POC1A, POC5, POFUT1, POGZ, POLE, POLH, POLR1C, POLR2F, POLR3B, POLR3E, POLR3GL, POLR3H, POLR3K, POM121, POP7,
POR, PPA1, PPIL4, PPIP5K2, PPM1D, PPM1G, PPM1L, PPOX, PPP1CB, PPP1R12C, PPP1R13B, PPP1R15A, PPP1R15B, PPP1R37, PPP1R3F, PPP1R8, PPP2R1B, PPRC1, PRADC1, PRCC, PRCP, PRDM11, PRDM15, PRDX2, PRDX3,
PRDX6, PRELID3B, PRKAA1, PRKAB1, PRKAG1, PRMT5, PRPF31, PRRC1, PRRC2A, PRUNE1, PSAT1, PSKH1, PSMB2, PSMC2, PSMC4, PSMC6, PSMD11, PSMD4, PSMD9, PSME3, PSMF1, PSMG2, PTBP3, PTCD2, PTDSS1,
PTDSS2, PTMA, PTP4A2, PTPA, PTPN7, PTPRH, PTPRVP, PTRHD1, PUM1, PUS7L, PWP2, PXMP2, PYCR2, R3HDM1, R3HDM4, RAB11A, RAB14, RAB21, RAB30, RAB35, RAB3IL1, RAB40C, RAB42, RAB5A, RAB5B,
RAB5C, RAB7A, RAB8B, RABGAP1L, RABGEF1, RAC2, RACK1, RAD17, RAD23A, RAD51, RAD51B, RAD52, RALA, RALGAPB, RALY, RANBP10, RB1CC1, RBBP6, RBM18, RBM27, RBM38, RBM39, RBM6, RBMX2, RCAN1,
RCC1L, RCC2, RCHY1, RDH11, RDM1, REC8, REEP5, REEP6, RER1, REXO2, RFC1, RFESD, RGCC, RHBDD3, RHD, RHEB, RHOF, RHOG, RHOT2, RIOK2, RIPK2, RLF, RLN3, RMDN3, RMND5A,
RNASE4, RNASE6, RNASEH2A, RNASEK, RNF121, RNF123, RNF139, RNF167, RNF19A, RNF19B, RNF223, RNF6, RNPC3, RNPS1, RNU11, ROGDI, RPAIN, RPGRIP1L, RPIA, RPL10, RPL10A, RPL13, RPL13A, RPL19, RPL35,
RPL36AL, RPL39, RPL4, RPL7L1, RPL8, RPLP0, RPP25, RPS19, RPS26, RPS27, RPS29, RRAGA, RRAS, RRBP1, RRP15, RRP8, RSBN1L, RSRC2, RTN4RL1, RUMY1, RUNDC3B, RYBP, SACK1G, SAMSN1, SAP30,
SAPCD2, SARS1, SARS2, SBDS, SBNO2, SCAF1, SCAF8, SCAMP4, SCAND1, SCARB1, SCARNA13, SCLY, SCO2, SCRN2, SDE2, SDHAF2, SDHC, SDHD, SEC14L1, SEC14L2, SEC61B, SEMA6C, SENP7, SENP8, SEPTIN1,
SEPTIN8, SERAC1, SERBP1, SERINC3, SERINC4, SET, SETD2, SETD3, SETD5, SEZ6, SF3A2, SF3A3, SFPQ, SFT2D1, SGF29, SGK3, SGPL1, SH3BP2, SH3TC2, SH3YL1, SHARPIN, SHB, SHF, SHKBP1, SHQ1,
SIN3A, SIPA1, SIRT1, SIRT2, SIVA1, SLBP, SLC11A2, SLC12A4, SLC12A6, SLC16A10, SLC16A13, SLC19A2, SLC1A5, SLC20A2, SLC22A23, SLC22A4, SLC25A11, SLC25A17, SLC25A21, SLC25A23, SLC25A38, SLC25A43, SLC25A51, SLC26A1, SLC29A1,
SLC2A4, SLC30A10, SLC30A9, SLC33A1, SLC35A1, SLC35B1, SLC35B4, SLC38A10, SLC38A5, SLC39A8, SLC40A1, SLC41A3, SLC43A1, SLC43A3, SLC46A3, SLC48A1, SLC4A1, SLC51A, SLC66A2, SLC6A3, SLC6A9, SLC7A1, SLC7A5, SLC9A8, SLMAP,
SLX4, SMAD3, SMAP1, SMARCD2, SMIM1, SMIM11, SMIM3, SMIM5, SMIM7, SMNDC1, SNCA, SNHG10, SNHG12, SNHG5, SNORA16A, SNORA44, SNORA61, SNORA69, SNORA70, SNORD104, SNORD32A, SNORD33, SNORD34, SNORD35A, SNORD37,
SNORD42A, SNORD45B, SNORD45C, SNORD4A, SNORD68, SNORD96A, SNORD99, SNRNP25, SNRNP40, SNRPD3, SNW1, SNX22, SNX32, SNX5, SNX9, SOCS7, SORD, SOWAHA, SP1, SP100, SP2, SP4, SPAG7, SPATA32, SPDYA,
SPHK1, SPPL2B, SPTA1, SPTB, SPTY2D1, SRD5A3, SREBF2, SRF, SRGAP2, SRRM1, SRSF1, SRSF10, SRSF4, SRSF5, SRSF9, SSPN, SSR1, SSX2IP, ST3GAL2, ST3GAL5, ST7L, STAM, STARD10, STARD3, STARD4,
STAT3, STAU1, STEAP3, STIL, STK11, STK17B, STK25, STK40, STOM, STRADA, STT3A, STX11, STX2, STXBP4, STYXL1, SUCLA2, SUFU, SUMF2, SUN1, SWT1, SYNE3, SYNGR4, SYNJ1, TAB1, TAC1,
TACC1, TADA3, TAF1C, TAF8, TAF9, TALDO1, TANGO2, TAPT1, TARS1, TATDN1, TBC1D10B, TBC1D15, TBC1D17, TBC1D24, TBCA, TBCCD1, TBCD, TBL3, TBX6, TBXAS1, TCEAL8, TCF3, TCP1, TCP11L2, TECPR1,
TECR, TEN1, TERF1, TERF2IP, TEX261, TEX30, TFG, TFPT, TFR2, TFRC, THAP6, THNSL1, TICAM1, TIGD3, TIGD5, TIMCC, TIMM10, TIMM22, TIMM8B, TINAGL1, TKFC, TKT, TLCD1, TLCD2, TLCD4,
TLCD5, TLK1, TLNRD1, TMBIM6, TMC6, TMC8, TMCC2, TMED7, TMEM101, TMEM120B, TMEM139, TMEM143, TMEM14C, TMEM167A, TMEM179B, TMEM208, TMEM222, TMEM223, TMEM234, TMEM258, TMEM38A, TMEM53, TMEM62, TMEM80, TMEM86B,
TMEM9, TMOD1, TMOD3, TMPO, TMUB1, TMX1, TMX2, TMX3, TMX4, TNFAIP1, TNFAIP2, TNFRSF14, TNK2, TNKS, TNNC1, TOLLIP, TOMM20, TOMM70, TOP2A, TOP2B, TPCN1, TPRN, TRAF5, TRAF7, TRAIP,
TRAPPC12, TRAPPC9, TRIM10, TRIM15, TRIM23, TRIM56, TRIM58, TRIM8, TRIP10, TRMT10B, TRMT1L, TRPC2, TSNAXIP1, TSPAN31, TSPAN32, TSPAN5, TSPAN8, TSPO2, TSPOAP1, TSPYL3, TSSC4, TSSK6, TTBK2, TTC13, TTC32,
TTC39A, TTC4, TTC9C, TTK, TTLL12, TTLL5, TTYH3, TUBA4A, TUBB1, TUBB4B, TUBE1, TUBGCP4, TWNK, TXNDC11, TXNIP, TXNRD2, TYW1, U2AF1, U2SURP, UAP1, UBA3, UBA7, UBE2C, UBE2F, UBE2I,
UBE2L3, UBE2L6, UBE2O, UBE2R2, UBLCP1, UBR2, UBXN2B, UCP2, UGGT1, ULK1, ULK4, UMPS, UNC119, UNC13D, UPF3B, UQCRQ, URM1, UROD, UROS, USP10, USP15, USP33, USP48, USP49, USP5,
USP9X, UTP15, UTP6, UVSSA, VAMP2, VAMP8, VHL, VIPAS39, VKORC1, VKORC1L1, VOPP1, VPS13A, VPS26C, VPS37B, VPS53, VRK2, VRK3, WAC, WAPL, WBP1, WBP4, WDR12, WDR36, WDR37, WDR7,
WDR73, WDR74, WDTC1, WHAMM, WIPI1, WNK4, WRN, WSB1, WWP2, XK, XPO5, XPO6, XRCC1, XRCC2, XRCC4, XRCC6, YBEY, YBX1, YBX3, YEATS4, YIPF3, YIPF4, YIPF6, YJU2, YOD1,
YPEL3, YPEL4, YPEL5, YY1, ZBTB1, ZBTB11, ZBTB12, ZBTB25, ZBTB46, ZBTB7A, ZBTB8A, ZC3H13, ZC3H4, ZC3H6, ZCCHC17, ZDHHC24, ZDHHC5, ZFAND5, ZFP91, ZFPM1, ZFX, ZFYVE1, ZFYVE26, ZMYND8, ZNHIT2,
ZPBP2, ZRANB2, ZRANB3, ZRSR2P1, ZSCAN29, ZWILCH, ZWINT

Experiment (factor, cell type, genome): GATA1 ERYTHROBLAST MM9
